Organism: Rattus norvegicus
Source: Rat Genome Database Pathway Ontology annotations
Evidence codes: ISS sequence or structural similarity; TAS traceable author statement

Genes annotated directly (5):
- Lep (leptin): TAS PMID:11102451
- Lepr (leptin receptor): TAS PMID:11102451
- Mc4r (melanocortin 4 receptor): ISS PMID:15189116
- Pcsk1 (proprotein convertase subtilisin/kexin type 1): ISS PMID:11874690
- Pomc (proopiomelanocortin): ISS PMID:15189116

Further genes annotated to more specific terms (8):
Agrp Fh Ins2 Insr Lepr_v2 Sdc1 Sdhb Sdhd

Pathway: altered energy homeostasis pathway
Those pathways of energy homeostasis that deviate from what their normal course should be. Obesity in particular has been associated with disturbances in the control of energy balance.
Identifier: PW:0000359
Parent terms: is a energy homeostasis pathway; is a altered homeostasis pathway
Child terms with annotated genes: altered leptin system pathway (4); altered melanocortin system pathway (5); altered insulin signaling pathway (2); altered citric acid cycle pathway (3)
